Organism: Candida dubliniensis CD36
Source: Gene Ontology annotations
Aspect: cellular component
Evidence codes: IEA electronic annotation

Genes annotated directly: located in, IEA (5):
CDC15, CDC28, CLB2, CLB4, MOB1

GO term: new mitotic spindle pole body
The spindle pole body that is formed by spindle pole body duplication, and to which proteins involved in mitotic exit signaling (for example, the septation initiation network in fission yeast) localize.
Identifier: GO:0071958
Synonyms: new SPB
Parent terms: is a mitotic spindle pole body
